Grhl1 (grainyhead like transcription factor 1)
Mus musculus, DoRothEA, low-confidence levels D and E

Confidence scale: A (highest, curated) to E (lowest, predicted from motifs or co-expression)

Confidence E, positive mode of regulation (629):
Ankrd22, Serinc5, Ptk6, Serinc2, Stfa2, Abhd17c, Dnajc13, Cnksr1, Tec, Tgm1, Slc7a5, Prdm13, Neto2, Or5m11b, Pim2, Tpm4, Rbm22, Ap4e1, Zfp961, Pim1, Esrp2, Gjb2, Nos2, Dennd2c, Hook1,
Slc35a3, Ubr3, Ppm1j, Phox2b, Ublcp1, Klc3, Ptafr, Cdk5r1, Kif4, Zfp750, Rogdi, Lmo4, Cda, Stxbp2, Ostf1, Serpinb9c, Prdm11, Vrk2, Mreg, Ripk4, Cep104, Cstdc6, Cstdc4, Slco3a1, Frat1,
Runx1, Gas2l1, Fnbp1l, Zbtb5, Serpinb9b, Plekha7, Smad3, Iqank1, Spint2, Scn3a, Dus4l, Nsun3, Liph, Hmga1, Baiap2l1, Slc35f2, Rmnd1, Fcrlb, Nefl, Cacng6, Grb7, Capza1b, Dapp1, Cnn3, Scel,
Or2ag1b, Etfbl, AI661453, Cast, Gc, Dhrs9, Fgfr3, Synrg, N4bp3, Slc35b3, Fyttd1, Eif2b5, Eps8l1, Cd164l2, Cltrn, Fat3, Tmem154, Xrn1, Hic2, Pabir2, Ugcg, Gpbp1, Klk11, Bnc1, Rnd1,
H1f4, Kcnj16, Mier1, Cemip2, Ap4s1, Ankhd1, Sirt7, Pou2f3, Map7, Mageb16, Tfam, Ankrd42, Gipc1, Cdc42se1, Esrp1, Caprin2, Limk2, Rps6ka3, Or2ag1, Cetn1, Rubcn, Evpl, Tmem184a, Il1b, Zfy2,
Dip2b, P2rx7, Tuft1, Mal2, Sema6b, Crybg1, Dazap1, Gpbp1l1, St3gal4, Atp13a3, Rims1, Pax9, Ergic1, Or2ag19, Dsg3, Dkk1, Snx24, Trp63, Camk1, Umodl1, Cmtm4, Ulbp1, Aqp3, Camsap3, Aldh3b3,
Dennd5a, Arf6, Pip5k1b, Ambn, Prss22, F11r, Mpp7, Klf5, Tiam1, Cxadr, Fam110c, Muc20, Fbxo11, Zdhhc13, Rcor1, Rasip1, Ero1a, Gltp, Golga7b, Eva1a, Tmem40, Ddx11, Lypd3, Tacstd2, S100a2,
Rab38, Nme5, Mpzl3, Aff2, Hypk, Anxa1, Capza1, Pgm3, Tmprss11f, Nutm2, Camk2a, Gstk1, Nccrp1, Plekha1, Rtcb, Med12, Maskbp3, St3gal3, Tra2b, Ctnnd1, Pawr, Duoxa1, Upp1, Pnpla8, Spidr,
Myo6, Slc24a5, Bmal2, Or2ag16, Zfp185, Ppp2r2a, Itprid1, Zswim4, Mterf2, Ipmk, Mdc1, Abcd1, Zfp612, Il1rn, Ednrb, Pof1b, Msmo1, Tifa, Coro2b, Patj, Cdh3, Raet1e, Ehf, Nsd1, Ntrk2,
Plekhg6, Arhgap40, Defb26, Ceacam10, Tsc22d2, Serpinb2, Xkrx, Ccdc120, Cox5b, Plod2, Tmprss11e, Malt1, Oxct1, Tmem266, Tbx19, Cblc, Phyh, Serpinb9d, Cep192, Atp13a4, Gch1, Ccer1, Agtpbp1, Hkdc1, Celsr1,
Slc44a2, Hspa4l, Or2ag13, Ms4a6b, Rnf223, Macc1, Styk1, Nectin1, Nmi, Hmga1b, Barx2, Hspa8, Npas2, Grb10, Prex2, Rgl3, Mt2, Arid4a, Pip5k1a, Naa60, Grhl3, Peg12, Ywhaz, Serpinb9, Rhov,
Ppard, Ovol1, Pkp1, Stmn2, Vsig10l, Exoc6, Arap2, Hfm1, Wnk4, Or2ag2b, Fhip1a, Dlgap4, Dpys, P2ry2, Fam135a, Pkig, Kazn, Serpinb9h, Rhbdl2, Bicdl1, Bnipl, Chsy1, Cpa4, B3gnt5, Csta1,
Hopx, Pcnx1, Suv39h1, Or2ag17, Megf10, Rsf1, Ecm1, Slc17a5, Mcoln3, Sytl1, Clcn3, Nkx6-3, Mboat2, Dsp, Kdm5b, Csta3, Sack1g, Ptbp3, Aptx, Tfap2a, Klk10, Rnf222, Rcc2, Sack1b, Capns2,
Marveld2, Ggact, Or2ag15, Ripor2, Tm6sf1, Cdcp1, Sh3kbp1, Tmem45b, Or2ag2, Hilpda, Lmbr1, Pgrmc2, Mroh6, Cav1, Gask1b, Il1rap, Nrk, Ssx2ip, Sec23ip, Alkbh8, Casr, Etl4, Rab25, Hps4, Nuak2,
Syne2, Ttll11, Crocc, Baat, Eps8l2, Slc26a3, Map3k9, Padi1, Spink5, Cfap251, Cox5b-ps, Cmas, Ttc9, Krt80, Sack1h, Tgif1, Cyp7a1, Lrch3, Sdr9c7, Pkn2, Serpinb5, Kif20b, Kcnb1, Fzr1, Abtb3,
Rnf128, Supt20, Trim29, Rapgefl1, Raet1d, Rdh13, Cers3, Ceacam2, Vangl2, Srebf1, Ttc22, Cfap119, Slc37a4, Add1, Rexo4, Lrg1, Rbfox3, Sox7, Rassf5, Bcl3, Calcrl, Usp22, Ippk, Or5m11, Irf6,
Mast4, Or2ag18, Il1rl2, Or2ag20, Shisa4, Lrfn5, Vps8, Afdn, Itga2, Efna3, Tmem79, Cstdc5, Perp, Mecom, Ralgps2, Jup, Or2a20, Sdcbp2, Cyp27b1, Frmd4b, Spint1, Etv6, Col19a1, Nudt16l2, Sinhcaf,
Cops5, Yod1, Sema4a, Gramd1c, Or8d4, Stk38l, Plek, Armc6, Ca13, Tns4, Noct, Lad1, Eml4, Syne1, Rtkn2, 1110032F04Rik, P2ry14, Slc22a15, Tet3, Prmt1, Trio, Atg5, Chrna6, Uaca, Rph3a,
Fhdc1, Inava, Mccc2, Mtmr3, Slc10a5, Bhlhe22, Atpaf1, Zfy1, Oprm1, B4galnt3, Msantd4, Etfb, Paqr5, Slain1, Ivns1abp, Ube2a, Mthfd2, Dpy19l4, Sptbn2, Nup210, Foxp2, Fbxw7, Drd3, Mxd1, Edem2,
Igsf10, Pcmtd1, Tet1, Emp1, Mab21l4, Arl5b, Serpinb9g, Ap1s3, Csta2, Gpcpd1, Hr, Vip, Serpinb9f, Gan, Or5m9b, Xpo1, Aloxe3, Lyrm9, Mast2, Atg9b, Shb, Gjb6, Armc8, Ttc39a, Tgfa,
Sdr16c5, Cyp11a1, Cstb, Mapk10, Aldh3b2, Serpinb9e, Zfp202, Ms4a6d, Stfa3, Bspry, Dsg2, Pdzd11, Mideas, Sez6l, Eef1e1, Or2a57, Zfp956, Rbm47, Kcnj15, Ttc17, Or2a51, Cfp, Exph5, Wwc1, Tomm34,
Dgka, Rasal1, Fgf11, Mpzl2, Taf10, Hectd1, Bicdl2, Cnnm1, Cdk7, Tbc1d22b, Ablim1, Relch, AA986860, Exoc5, Cds1, Tmem186, Elmo3, Fcrl5, Pmaip1, Cep162, 2610528J11Rik, Blzf1, Arhgap32, Dnah3, Sh3rf2,
Ms4a6c, 9130008F23Rik, Tfap2c, Or5m9, Ago2, Rnf141, Actr10, Senp1, Card14, Ikzf2, Dnaja4, Hrob, Phldb3, Nectin4, Sun1, Pakap, Sgms1, Ppp1r13l, Pcdh9, S100a14, Blnk, Dmkn, Crb3, Cul3, Perm1,
Ppfia3, Prrg4, Aig1, Nipal4, Ppp3cb, Rest, BC016579, Kif18b, Or2ag12, Sdc1, Sfn, Ceacam1, Arhgef19, Stfa1, Sema3f, Mark2, Ggt6, Plekha5, Marchf5, Duox1, Rasef, Insyn2a, Lurap1l, Arsk, Crybg2,
Dtx2, Acvr1b, Atp6v1c2, Pcdhgc5, Epop, Or4f6, Krt15, Epha1, Golm1, Klhl12, Ilf3, B4galt3, Rbm24, S100a16, Map4k4, Hivep2, Ece1, Nudt16, Stfa2l1, Sos2, Nipal1, Nod2, Mllt11, Slc35e2, Gpr157,
Cpeb3, Lrrc8b, S100a11, Thra
